Organism: Arabidopsis thaliana
Source: Gene Ontology annotations
Aspect: biological process
Evidence codes: IEA electronic annotation

Genes annotated directly: involved in, IEA (6):
- AT4G23900 (Nucleoside diphosphate kinase family protein)
- AT4G23895 (Pleckstrin homology (PH) domain-containing protein)
- NDPK3 (nucleoside diphosphate kinase 3)
- AT1G17410 (Nucleoside diphosphate kinase family protein)
- NDPK1 (nucleoside diphosphate kinase)
- NDPK2 (nucleoside diphosphate kinase 2)

GO term: UTP biosynthetic process
The chemical reactions and pathways resulting in the formation of UTP, uridine (5'-)triphosphate.
Identifier: GO:0006228
Synonyms: UTP anabolism; UTP biosynthesis; UTP formation; UTP synthesis
Parent terms: is a nucleoside triphosphate biosynthetic process; is a pyrimidine ribonucleoside triphosphate biosynthetic process; is a pyrimidine ribonucleotide biosynthetic process; is a UTP metabolic process
